Compound: SDZ 205557
Species: Homo sapiens
Database: Probes & Drugs

Targets (10):
- CYP3A4 (cytochrome P450 family 3 subfamily A member 4): biochemical pActivity 4.5
- TSHR (thyroid stimulating hormone receptor): biochemical pActivity 6.4
- ADRA1A (adrenoceptor alpha 1A): biochemical pActivity 5.2
- HTR4 (5-hydroxytryptamine receptor 4): antagonist; biochemical pActivity 8.2
- CYP1A2 (cytochrome P450 family 1 subfamily A member 2): biochemical pActivity 4.9
- HTR3A (5-hydroxytryptamine receptor 3A): biochemical pActivity 6.69
- HTR3B (5-hydroxytryptamine receptor 3B): biochemical pActivity 6.69
- CYP2D6 (cytochrome P450 family 2 subfamily D member 6 (gene/pseudogene)): biochemical pActivity 4.8
- CHRM1 (cholinergic receptor muscarinic 1): biochemical pActivity 4.75
- SMN1 (survival of motor neuron 1, telomeric): biochemical pActivity 4.85
